microRNA family: miR-144-3p
Species: Mus musculus
Database: TargetScan Mouse
Method: predicted from conserved seed matches in 3' UTRs; 8mer sites are usually the strongest, then 7mer-m8 and 7mer-A1

Predicted targets whose best site is 7mer-1a (336):
Abhd17b, Abhd17c, Adamts17, Adamtsl3, Adrb1, Aebp2, Afap1, Afdn, Agfg1, Ago3, Ajap1, Ammecr1, Ankrd11, Ankrd17, Anks1, Apba2, Aplp2, App, Arhgef3, Arid4b, Asap1, Ash1l, Atad2b, Atp1b1, Atp1b2,
Atp8a1, Atrx, Atxn1, Atxn1l, Baz2b, BC005537, Bcl2l11, Bcl9, Begain, Bicd2, Bicra, Bloc1s5, Btbd3, Cacna1d, Camsap2, Camta1, Castor2, Cav3, Cbfa2t2, Ccnt2, Cdc14a, Cdc42ep3, Cdh5, Cdh6, Cdk8,
Cdyl, Cebpa, Cilk1, Cmtm6, Col10a1, Cpeb1, Creb1, Ctbp2, Ctdspl2, Cul4b, Cxxc4, Cxxc5, Dcbld2, Dgki, Dido1, Dip2b, Dip2c, Dipk2a, Dlc1, Dock3, Dpy30, Dr1, Dstyk, Dusp1, Dyrk1a,
Ebf2, Ece1, Efnb2, Eif5a2, Elfn2, Eln, Emc7, Emp1, Emp2, Emsy, Enah, Epn2, Erbb4, Ero1a, Ezh2, Fam168a, Fam222a, Fbxw7, Fem1c, Fga, Fign, Filip1l, Flrt2, Flrt3, Foxm1,
Fryl, Fzd4, Fzd6, Fzd9, Gabrb2, Gclc, Get4, Gja1, Gm12353, Gmpr, Gnai3, Gnpda2, Golga4, Gpr85, Gsk3b, Hapln1, Hapstr1, Hdgfl3, Heg1, Hey2, Hipk3, Hivep3, Hnrnpab, Hnrnph2, Htra3,
Hvcn1, Id4, Iffo2, Ikzf4, Ing3, Ino80d, Ipo8, Itga8, Itgb3bp, Itprid2, Jdp2, Jmy, Kat6b, Kat7, Kbtbd2, Kcna1, Kcnh7, Kdm6a, Kdm6b, Khdrbs2, Klf12, Klf3, Klf6, Kpna3, Lancl3,
Lingo2, Lmo3, Lmtk2, Lratd1, Lrig2, Lrrc39, Lrrn1, Magi2, Maml3, Map3k13, Map3k4, Map3k9, Marchf7, Mark1, Mast4, Mbnl1, Mbnl2, Mbtps2, Mecp2, Mef2d, Met, Mgat5, Mgrn1, Mitf, Mmp15,
Mob4, Mrgbp, Mrtfb, Mtmr2, Mtss2, Mtx3, Myb, Mycn, Myo9a, Naa30, Nacc1, Nanos1, Ndrg4, Nectin3, Nek7, Neurod1, Nfib, Nhlrc2, Nkiras1, Nlk, Nog, Nova1, Npnt, Nr1d2, Nr5a2,
Nrk, Nsd1, Nufip2, Nxph1, Orc4, Otud3, Pals1, Panx2, Papolg, Pappa2, Pbx3, Pcdh7, Pex14, Phactr3, Phf20l1, Phf3, Phf6, Phlda1, Phldb2, Piezo1, Pik3c2b, Pikfyve, Pip5k1c, Pou2f1, Ppargc1b,
Ppfia1, Ppfia4, Ppp1r13b, Ppp2r2a, Ppp2r5e, Prkaa1, Prkce, Prlr, Proser1, Prox1, Prrc2c, Ptch1, Ptgs2, Ptpn13, Pum2, Purb, Pygo1, Ranbp9, Rap1b, Rap2b, Rap2c, Rapgef5, Rbbp6, Rbl2, Rbm25,
Rbm47, Rev3l, Rnf111, Rnf139, Rnf38, Rnf44, Robo2, Rock2, Rora, Rreb1, Rspo2, Runx1, Sel1l, Sestd1, Sh2b3, Sh3pxd2a, Shisa6, Sik2, Six4, Slc15a5, Slc19a2, Slc1a1, Slc20a2, Slc25a3, Slc39a10,
Slc4a4, Smap1, Smarca2, Smarca4, Snn, Snx11, Socs2, Sox11, Sox6, Spata2, Spred1, Stat6, Stc1, Strn3, Sult4a1, Sumo3, Tab2, Tal1, Tanc1, Tanc2, Tcf4, Tenm3, Tet3, Tgfbr1, Tgif1,
Tgif2, Tm9sf3, Tmem161b, Tmem65, Tnrc6b, Togaram1, Top1, Trappc8, Trmt2a, Trp53inp1, Trpc7, Tshz3, Tspan12, Tspan5, Tulp4, Ube2d1, Ubr3, Usp38, Usp47, Vldlr, Ywhae, Zbtb7c, Zc3h4, Zdhhc21, Zfand3,
Zfand4, Zfhx3, Zfhx4, Zfp24, Zfp618, Zfp638, Zfp746, Zfp804a, Zfp827, Zswim5, Zswim6

Predicted targets whose best site is 7mer-m8 (231):
1700008O03Rik Abi1 Acbd5 Acsl4 Adamts15 Aff4 Ago2 Agrn Ahcy Ahdc1 Alkal2 Als2 Amotl1 Ank2 Ankrd12 Ap1s3 Arfgef1 Arfgef2 Arrdc3 Asxl3 Atp1b4 Atxn7 B230219D22Rik B3gat2 Becn1
Bend3 Bet1 Bex3 Bicc1 Bicral Brd10 Brwd3 Bzw1 Cacna2d1 Calcrl Camkk2 Capza1 Cask Ccne2 Ccnk Cd164 Cd28 Cdc14b Cdh11 Cdh2 Celf2 Cep135 Chka Chn2 Chst11
Chtop Cpeb2 Cpeb3 Crtc1 Cyb5b Cyth3 D5Ertd579e Dcun1d4 Dlg5 Eda Edar Efna2 Efna5 Egfr Elavl2 Ell2 Epb41 Epb41l2 Epha6 Esrrg Etv1 Fam193b Fbxl14 Fgf16 Fosb
Foxg1 Foxo1 Fry Fst Fubp3 Gata2 Glg1 Gm20521 Gmfb Gnptab Gpm6b Gpr101 Grin2a Grm5 Gspt1 Gzf1 Hdhd2 Herc2 Hgf Hoxa10 Hrh1 Hsf2 Hsp90aa1 Impact Insyn2a
Itsn2 Katnbl1 Kbtbd8 Kcnd2 Kcnmb2 Kctd10 Khdrbs3 Kpna6 Ksr1 Lcor Lgr4 Lifr Lsamp Lsm14a Man1c1 Map3k8 Marcks Mbtd1 Mdm4 Meis1 Mfn1 Msi1 Mtcl2 Mtpn Myt1
Naa15 Nav2 Ncoa7 Ncs1 Nedd4 Neurl1b Nfia Nln Nol4 Nol7 Nr3c1 Nrg1 Onecut2 Otud7a Pabpn1 Pacc1 Pakap Pappa Pax3 Pcdh9 Pde3b Pde7b Pja2 Plag1 Pld5
Polg Ppara Ppig Prdm16 Primpol Pten Ptgfrn Ptp4a1 Ptpn12 Pum1 Qki Rab30 Rad54l2 Rapgef2 Rasa1 Rfx7 Rgs17 Rmdn2 Rnpc3 Rorb Rpa1 Rpgrip1l Samd12 Sec22c Sema6a
Sema6d Senp1 Senp7 Setd5 Sfrp1 Sgpp1 Sin3a Sinhcaf Skil Slain2 Slc6a17 Slc7a11 Slmap Smad4 Smarca5 Smpd3 Snap91 Sobp Sos1 Spop Srebf2 Srek1 Ssh1 St6galnac3 Stag1
Sucla2 Tax1bp1 Tbp Tent4b Tfrc Tmbim6 Tmem167b Tom1l1 Tomm70a Tox Trim71 Ube2d3 Ube2g1 Ube2q2l Usp46 Wdfy2 Wtap Ylpm1 Ypel5 Ythdf2 Ythdf3 Zbed4 Zbtb20 Zbtb37 Zdhhc17
Zfp362 Zfp462 Zfp777 Zfp800 Zfp944 Znrf3

Predicted targets whose best site is 8mer (281):
Kmt5b, Sec24a, Zfp36l2, Eea1, Fmr1, Sp4, Ppp1r16b, Pik3c2a, Sox1, Hdac9, Pnpla8, Eif4g2, Tnrc6a, Pde4d, Pnrc1, 5031439G07Rik, Zbtb18, Pex11b, Pcdh18, Dmd, Ro60, Ss18, Abi2, Srpra, Zbtb34,
Ube2d2a, Parn, Sorcs3, Col8a1, Cdh20, Arid1a, Appbp2, Myo1e, Igsf6, Cep170, Atp2b2, Thap1, Meis2, Med13, Spag11b, Trim2, Fbxo32, Pcsk5, Bach2, Taf3, Slc23a2, Sik1, Plekhg1, Dyrk2, Map4k3,
Nudt15, Bbx, Cldnd1, Ptpn9, Vkorc1l1, Fam76b, Hcfc2, Msi2, Vps4b, Eif3j1, Marchf3, Elmo2, Pde4a, Fam222b, Dtnbp1, Arhgap26, Ube2d2b, Ebpl, Aldh1a3, Tet2, Kitl, Sall1, Cadm2, Uba2, Nptx1,
Kif2a, Lrrtm2, Kank2, Hecw1, Fam199x, Slc25a36, Zbtb7a, Tmem196, Zranb2, Dtwd1, Ldlrad4, Bmpr1b, Dsc3, Son, Mmp19, Tnfsf11, Uri1, Glcci1, Abtb2, Rarb, Cacnb2, Wdfy3, Xylt1, Pank1, Ccdc85a,
Slitrk4, Plxnc1, Pim1, Tspan3, Uck2, Prickle1, Slc4a10, Tbl1xr1, Tsc22d2, Kcnh8, Usp42, Nup37, Pcgf5, Atp5mc2, Kat6a, Frs2, Gdf10, Golga7, Fam98a, Pla2g4a, Fndc3a, Pphln1, Pura, Ssx2ip, Bclaf3,
Tnpo1, Dgcr2, Gm10175, Ets1, Idh2, Slc39a9, Nfe2l2, Hnrnpf, Scamp1, Kcnb2, Surf2, Uchl3, Phtf2, Spidr, Tjp1, Sap30l, Pthlh, Rsbn1l, Irs1, Slc12a2, Cldn22, Nr2f2, Srsf10, B3galt2, Ivns1abp,
Dnajc2, Shisa3, Nacc2, Rc3h2, Smoc1, Ccng2, Megf9, Cav2, Eif5, Fat4, Slc8a1, Fbxl3, Ube2w, Gata3, Usp31, Ehmt1, Rgma, Stam2, Cdk19, Med12l, Armcx3, Fbxw11, Crebrf, Tfap4, Rabif,
Gnb4, Cttnbp2nl, Syncrip, Grid2, Ireb2, Plat, Eml1, Zcchc2, Mef2a, Zbtb38, Zfp148, Scn1a, Pknox1, Mafk, Pdcl, Limch1, Arid5b, Antxr2, Gbe1, Fmn2, Abhd2, Arhgap5, Wee1, Map7d1, Zeb1,
Golm2, Nav3, Hnrnph3, Entpd5, Fbn2, Foxp1, Ssb, Trim44, Lhx1, Clk4, Cep43, Gpr183, Mapk6, Hycc2, Abca1, Esco1, Nr6a1, Ebf1, Mn1, Hccs, Arid2, Acbd3, Hs2st1, Socs7, Ccdc186,
Herpud1, Trp53inp2, Sec24b, Stard8, Hnrnpu, Pak5, Msx1, Rfx3, Fam234b, Kcnc4, Galnt3, Ppp3r1, Rnf217, Gad1, Stam, Zc3h12c, Iqsec1, Zfx, Ubn2, Cdv3, 3110021N24Rik, Rnft1, Rap1a, Trib1, Adcy1,
Cds1, Brpf1, Atp2b1, Tet1, Rgl1, Zfp704, Depdc1b, Ccdc88a, Hoxa7, Ugp2, Zeb2, Uchl4, Sh3tc2, E2f8, Shank2, Cbx4, Trio, Mycl, St18, Arhgap42, Pafah1b1, Slc38a1, Pptc7, Tbx1, Mcf2l,
Bbc3, Rin2, Med14, Jph1, Cux1, Zbtb21
